pontocerebellar hypoplasia type 8
Mus musculus, Alliance of Genome Resources disease annotations

A pontocerebellar hypoplasia that is characterized by delayed psychomotor development, chorea, hypotonia, spasticity and visual defects, has material basis in autosomal recessive inheritance of mutation in the CHMP1A gene.

Identifier: DOID:0060277
Synonyms: CHMP1A-RELATED CONDITION; PCH8
Parent terms: is a pontocerebellar hypoplasia
Evidence codes: IEA electronic annotation

Associated genes (1):
- Chmp1a (charged multivesicular body protein 1A): implicated via orthology, IEA based on CHMP1A (Hsa), chmp1a (Dre)
